HP_ABNORMALITY_OF_OCULAR_SMOOTH_PURSUIT
Homo sapiens, MSigDB 2026.2.Hs, Human Phenotype Ontology

Abnormality of ocular smooth pursuit. An abnormality of eye movement characterized by impaired smooth-pursuit eye movements. [https://orcid.org/0000-0002-0736-9199]

Exact source: HP:0000617

Members (81):
- ATXN8 (ataxin 8)
- RFC4 (replication factor C subunit 4)
- PRKCG (protein kinase C gamma)
- GBA2 (glucosylceramidase beta 2)
- KCNN2 (potassium calcium-activated channel subfamily N member 2)
- ATXN8OS (ATXN8 opposite strand lncRNA)
- RUBCN (rubicon autophagy regulator)
- POLR3B (RNA polymerase III subunit B)
- INPP5E (inositol polyphosphate-5-phosphatase E)
- ATXN2 (ataxin 2)
- SACS (sacsin molecular chaperone)
- SCYL1 (SCY1 like pseudokinase 1)
- TUBA4A (tubulin alpha 4a)
- PEX10 (peroxisomal biogenesis factor 10)
- SPG7 (SPG7 matrix AAA peptidase subunit, paraplegin)
- PMPCA (peptidase, mitochondrial processing subunit alpha)
- AARS1 (alanyl-tRNA synthetase 1)
- TMEM240 (transmembrane protein 240)
- FMR1 (fragile X messenger ribonucleoprotein 1)
- SETX (senataxin)
- SYNE1 (spectrin repeat containing nuclear envelope protein 1)
- TBP (TATA-box binding protein)
- SPG11 (SPG11 vesicle trafficking associated, spatacsin)
- DPM2 (dolichyl-phosphate mannosyltransferase subunit 2, regulatory)
- GNB1 (G protein subunit beta 1)
- GJB1 (gap junction protein beta 1)
- XRCC4 (X-ray repair cross complementing 4)
- PIK3R5 (phosphoinositide-3-kinase regulatory subunit 5)
- RARS1 (arginyl-tRNA synthetase 1)
- THG1L (tRNA-histidine guanylyltransferase 1 like)
- TMEM216 (transmembrane protein 216)
- ATXN1 (ataxin 1)
- CACNA1A (calcium voltage-gated channel subunit alpha1 A)
- ELOVL4 (ELOVL fatty acid elongase 4)
- TPP1 (tripeptidyl peptidase 1)
- STUB1 (STIP1 homology and U-box containing protein 1)
- ANO10 (anoctamin 10)
- POLR3A (RNA polymerase III subunit A)
- FGF14 (fibroblast growth factor 14)
- DARS2 (aspartyl-tRNA synthetase 2, mitochondrial)
- KIF1A (kinesin family member 1A)
- CACNA1G (calcium voltage-gated channel subunit alpha1 G)
- KCNC3 (potassium voltage-gated channel subfamily C member 3)
- TTBK2 (tau tubulin kinase 2)
- PRDX3 (peroxiredoxin 3)
- DAGLA (diacylglycerol lipase alpha)
- PAFAH1B1 (platelet activating factor acetylhydrolase 1b regulatory subunit 1)
- XRCC1 (X-ray repair cross complementing 1)
- ATP2B3 (ATPase plasma membrane Ca2+ transporting 3)
- MAN2B1 (mannosidase alpha class 2B member 1)
- TMEM106B (transmembrane protein 106B)
- KCND3 (potassium voltage-gated channel subfamily D member 3)
- EEF2 (eukaryotic translation elongation factor 2)
- TSEN54 (tRNA splicing endonuclease subunit 54)
- ATN1 (atrophin 1)
- MRE11 (MRE11 double strand break repair nuclease)
- PRNP (prion protein (Kanno blood group))
- ZFYVE26 (zinc finger FYVE-type containing 26)
- ZFHX3 (zinc finger homeobox 3)
- RFC1 (replication factor C subunit 1)
- ALS2 (alsin Rho guanine nucleotide exchange factor ALS2)
- RAB3A (RAB3A, member RAS oncogene family)
- FTL (ferritin light chain)
- NOP56 (NOP56 ribonucleoprotein)
- WARS2 (tryptophanyl tRNA synthetase 2, mitochondrial)
- RNF170 (ring finger protein 170)
- SYT14 (synaptotagmin 14)
- PLD3 (phospholipase D family member 3)
- STT3A (STT3 oligosaccharyltransferase complex catalytic subunit A)
- SPTBN2 (spectrin beta, non-erythrocytic 2)
- STXBP1 (syntaxin binding protein 1)
- PLA2G6 (phospholipase A2 group VI)
- ITPR1 (inositol 1,4,5-trisphosphate receptor type 1)
- PDHB (pyruvate dehydrogenase E1 subunit beta)
- ATXN10 (ataxin 10)
- TULP1 (TUB like protein 1)
- PPFIA3 (PPFI scaffold protein A3)
- ATXN3 (ataxin 3)
- TBCD (tubulin folding cofactor D)
- UCHL1 (ubiquitin C-terminal hydrolase L1)
- GDAP2 (ganglioside induced differentiation associated protein 2)
